brown adipose tissue inflammation
Mus musculus, Mouse Genome Informatics, Mammalian Phenotype annotations of single-gene genotypes

local accumulation of fluid, plasma proteins, and leukocytes in brown adipose tissue

Identifier: MP:0031603
Synonyms: BAT inflammation
Parent terms: is a abnormal brown adipose tissue physiology; is a adipose tissue inflammation

Genes whose perturbation gives this phenotype (1):
- Agpat2 (1-acylglycerol-3-phosphate O-acyltransferase 2): Agpat2<Gt(OST438470)Lex>/Agpat2<Gt(OST438470)Lex> PMID:21051554
